microRNA set: Interferon gamma signaling
Species: Homo sapiens
Database: miEAA, miRPathDB Reactome mature

microRNAs (5):
hsa-miR-654-3p, hsa-miR-146a-5p, hsa-miR-1268a, hsa-miR-15b-5p, hsa-miR-502-5p
